# protein quality control for misfolded or incompletely synthesized proteins

Organism: Danio rerio
Source: Gene Ontology annotations
Aspect: biological process
Evidence codes: IBA biological aspect of ancestor; IEA electronic annotation; ISS sequence or structural similarity

The chemical reactions and pathways resulting in the breakdown of misfolded or attenuated proteins.

Genes annotated directly (6):
- lonp1 (lon peptidase 1, mitochondrial): involved in, IEA; IBA
- lonp2 (lon peptidase 2, peroxisomal): involved in, IEA
- oma1 (OMA1 zinc metallopeptidase): involved in, ISS; IBA
- ube2wa (ubiquitin conjugating enzyme E2 Wa): involved in, ISS
- ube2wb (ubiquitin conjugating enzyme E2 Wb): involved in, ISS
- yme1l1b (YME1-like 1b): involved in, IBA

Further genes annotated to more specific terms (1):
klhl15

Identifier: GO:0006515
Synonyms: degradation of misfolded or incompletely synthesized proteins; misfolded or incompletely synthesized protein breakdown; misfolded or incompletely synthesized protein catabolic process; misfolded or incompletely synthesized protein catabolism; misfolded or incompletely synthesized protein degradation; protein quality control (PQC)
Parent terms: is a protein catabolic process
Child terms with annotated genes: nuclear protein quality control by the ubiquitin-proteasome system (1)
